methotrexate transport
Xenopus laevis, Gene Ontology annotations

The directed movement of methotrexate, 4-amino-10-methylformic acid, into, out of or within a cell, or between cells, by means of some agent such as a transporter or pore. Methotrexate is a folic acid analogue and a potent competitive inhibitor of dihydrofolate reductase.

Identifier: GO:0051958
Parent terms: is a dicarboxylic acid transport; is a nitrogen compound transport
Aspect: biological process
Evidence codes: IEA electronic annotation

Genes annotated directly (1):
- slc19a1.L (solute carrier family 19 (folate transporter), member 1 L homeolog): acts upstream of or within, IEA
